Transcription factor: Pbx1 (pre B cell leukemia homeobox 1)
Species: Mus musculus
Database: TransmiR v3, ChIP-seq

Level 1: binding at a predicted promoter (144):
mmu-mir-92b, mmu-mir-1955, mmu-mir-181d, mmu-mir-298, mmu-mir-1970c, mmu-mir-1951, mmu-mir-196a-2, mmu-let-7c-2, mmu-mir-1928, mmu-mir-195a, mmu-mir-138-2, mmu-mir-1668, mmu-mir-1901, mmu-mir-12192, mmu-mir-12180, mmu-mir-1945, mmu-mir-680-3, mmu-mir-7004, mmu-mir-6347, mmu-mir-7039, mmu-mir-101c, mmu-mir-6391, mmu-mir-6917, mmu-mir-7688, mmu-mir-8091,
mmu-mir-151, mmu-mir-3105, mmu-mir-702, mmu-mir-219a-1, mmu-mir-7085, mmu-mir-713, mmu-mir-7655, mmu-mir-7060, mmu-mir-12185, mmu-mir-12194, mmu-mir-3075, mmu-mir-3080, mmu-mir-3971, mmu-mir-5106, mmu-mir-708, mmu-mir-1191b, mmu-mir-3084-2, mmu-mir-7045, mmu-mir-8111, mmu-mir-7681, mmu-mir-350, mmu-mir-497a, mmu-mir-130c, mmu-mir-130a, mmu-mir-345,
mmu-mir-7062, mmu-mir-92a-1, mmu-mir-7048, mmu-mir-5118, mmu-mir-99b, mmu-mir-7073, mmu-mir-707, mmu-mir-3473d, mmu-mir-499, mmu-mir-5119, mmu-mir-484, mmu-mir-7231, mmu-mir-3074-1, mmu-mir-6399, mmu-mir-1956, mmu-mir-7656, mmu-mir-1942, mmu-mir-7025, mmu-mir-18a, mmu-mir-546, mmu-mir-1231, mmu-mir-214, mmu-mir-33, mmu-mir-19a, mmu-mir-12181,
mmu-mir-1946b, mmu-mir-6938, mmu-mir-30e, mmu-mir-486a, mmu-mir-8113, mmu-mir-7220, mmu-mir-701, mmu-mir-12197, mmu-mir-6369, mmu-mir-26a-1, mmu-mir-5129, mmu-mir-5620, mmu-mir-1941, mmu-mir-17, mmu-mir-497b, mmu-mir-7211, mmu-mir-296, mmu-mir-687, mmu-mir-20a, mmu-mir-5098, mmu-mir-8109, mmu-mir-12206, mmu-mir-199a-2, mmu-mir-338, mmu-mir-1906-1,
mmu-mir-706, mmu-mir-330, mmu-mir-8102, mmu-mir-19b-1, mmu-mir-5131, mmu-mir-21a, mmu-mir-12201, mmu-mir-7216, mmu-mir-5615-1, mmu-mir-5104b, mmu-mir-12182, mmu-mir-1902, mmu-mir-208b, mmu-mir-7023, mmu-mir-3083b, mmu-mir-1195, mmu-mir-125a, mmu-mir-130b, mmu-mir-6982, mmu-mir-339, mmu-mir-30c-1, mmu-mir-10b, mmu-mir-12196, mmu-let-7e, mmu-mir-10a,
mmu-mir-126a, mmu-mir-6394, mmu-mir-181c, mmu-let-7b, mmu-mir-12191, mmu-mir-301b, mmu-mir-6977, mmu-mir-7091, mmu-mir-6236, mmu-mir-342, mmu-mir-770, mmu-mir-3086, mmu-mir-135a-1, mmu-mir-21c, mmu-mir-129-2, mmu-mir-7235, mmu-mir-26a-2, mmu-mir-670, mmu-mir-7055

Level 2: binding at a promoter supported by high-throughput data (218):
mmu-let-7a-1, mmu-mir-7017, mmu-mir-1929, mmu-mir-7009, mmu-mir-6769b, mmu-mir-7005, mmu-mir-2861, mmu-let-7d, mmu-mir-3067, mmu-mir-6968, mmu-mir-3092, mmu-mir-153, mmu-mir-1966, mmu-mir-1192, mmu-mir-7000, mmu-mir-6954, mmu-mir-148b, mmu-mir-7015, mmu-mir-7021, mmu-mir-664, mmu-mir-101b, mmu-mir-207, mmu-mir-16-2, mmu-mir-7243, mmu-mir-7036a,
mmu-mir-8108, mmu-mir-7674, mmu-mir-7652, mmu-mir-206, mmu-mir-1249, mmu-mir-1927, mmu-mir-3535, mmu-mir-6967-1, mmu-mir-5121, mmu-mir-6345, mmu-mir-8098, mmu-mir-6971, mmu-mir-1933, mmu-mir-6335, mmu-mir-5125, mmu-mir-501, mmu-mir-1967, mmu-mir-8097, mmu-mir-7119, mmu-mir-7081, mmu-mir-7236, mmu-mir-6407, mmu-mir-6911, mmu-mir-7088, mmu-mir-1291,
mmu-mir-29a, mmu-mir-466q, mmu-mir-7049, mmu-mir-210, mmu-mir-7648, mmu-mir-5618, mmu-mir-6352, mmu-mir-1947, mmu-mir-3572, mmu-mir-362, mmu-mir-721, mmu-mir-500, mmu-mir-7089, mmu-mir-1981, mmu-mir-6902, mmu-mir-7013, mmu-mir-7214, mmu-mir-6970, mmu-mir-26b, mmu-mir-8112, mmu-mir-5616, mmu-mir-15b, mmu-mir-343, mmu-mir-6976, mmu-mir-7082,
mmu-mir-103-1, mmu-mir-700, mmu-mir-6910, mmu-mir-532, mmu-mir-7044, mmu-mir-5133, mmu-mir-3091, mmu-mir-301a, mmu-mir-30a, mmu-mir-3094, mmu-mir-7032, mmu-mir-331, mmu-mir-3097, mmu-mir-693, mmu-mir-7224, mmu-mir-7065, mmu-mir-7001, mmu-mir-6403, mmu-mir-6960, mmu-mir-6941, mmu-mir-6949, mmu-mir-877, mmu-mir-6951, mmu-mir-7647, mmu-mir-6946,
mmu-mir-3960, mmu-mir-6956, mmu-mir-692-1, mmu-mir-6992, mmu-mir-7225, mmu-mir-763, mmu-mir-7662, mmu-mir-744, mmu-mir-6916, mmu-mir-7071, mmu-mir-8106, mmu-mir-6986, mmu-mir-6402, mmu-mir-7670, mmu-mir-6950, mmu-mir-8101, mmu-mir-704, mmu-mir-615, mmu-mir-491, mmu-mir-152, mmu-mir-698, mmu-mir-128-1, mmu-mir-6387, mmu-mir-6922, mmu-mir-7653,
mmu-mir-219a-2, mmu-mir-5113, mmu-mir-6926, mmu-mir-6967-2, mmu-mir-7675, mmu-mir-3569, mmu-mir-188, mmu-mir-6990, mmu-mir-9769, mmu-mir-671, mmu-mir-5100, mmu-mir-3154, mmu-mir-7083, mmu-mir-6541, mmu-mir-1982, mmu-mir-6966, mmu-mir-7006, mmu-mir-6921, mmu-mir-1960, mmu-let-7f-1, mmu-mir-677, mmu-mir-678, mmu-mir-22, mmu-mir-7a-1, mmu-mir-7036b,
mmu-mir-148a, mmu-mir-6995, mmu-mir-6997, mmu-mir-3099, mmu-mir-6907, mmu-mir-1306, mmu-mir-6371, mmu-mir-3069, mmu-mir-181a-2, mmu-mir-5123, mmu-mir-181b-2, mmu-mir-7067, mmu-mir-6943, mmu-mir-5122, mmu-mir-3064, mmu-mir-3473e, mmu-mir-6932, mmu-mir-3060, mmu-mir-3062, mmu-mir-7666, mmu-mir-3112, mmu-mir-93, mmu-mir-7042, mmu-mir-1894, mmu-mir-8095,
mmu-mir-133b, mmu-mir-30d, mmu-mir-7079, mmu-mir-25, mmu-mir-6920, mmu-mir-6933, mmu-mir-7024, mmu-mir-5624, mmu-mir-8114, mmu-mir-6999, mmu-mir-423, mmu-mir-185, mmu-mir-5623, mmu-mir-30c-2, mmu-mir-6538, mmu-mir-688, mmu-mir-709, mmu-mir-6905, mmu-mir-1962, mmu-mir-199b, mmu-mir-6987, mmu-mir-676, mmu-mir-106b, mmu-mir-219c, mmu-mir-7061,
mmu-mir-103-2, mmu-mir-7026, mmu-mir-6904, mmu-mir-3104, mmu-mir-6955, mmu-mir-5130, mmu-mir-6929, mmu-mir-3618, mmu-mir-7019, mmu-mir-6994, mmu-mir-7669, mmu-mir-1964, mmu-mir-6405, mmu-mir-761, mmu-mir-29b-1, mmu-mir-6998, mmu-mir-7657, mmu-mir-7115
